short stature, hearing loss, retinitis pigmentosa, and distinctive facies
Rattus norvegicus, Rat Genome Database disease ontology annotations

A syndrome that is characterized by short stature, brachydactyly, dysmorphic facial features, hearing loss, and visual impairment and that has material basis in homozygous or compound heterozygous mutation in the EXOSC2 gene on chromosome 9q34.

Identifier: DOID:0081175
Synonyms: EXOSC2-related condition; RETINITIS PIGMENTOSA-HEARING LOSS-PREMATURE AGING-SHORT STATURE-FACIAL DYSMORPHISM SYNDROME; SHRF
Parent terms: is a autosomal recessive disease; is a retinitis pigmentosa; is a syndrome; is a Facies; is a Hearing Loss; is a Dwarfism
Evidence codes: ISO sequence orthology

Genes annotated directly (1):
- Exosc2 (exosome component 2): ISO from OMIM; ISO from ClinVar PMID:14647208
